Phenotype: Increased circulating troponin T concentration
Species: Homo sapiens
Database: Human Phenotype Ontology gene annotations
Description: An increased concentration of tropnin T in the blood, which is a cardiac regulatory protein that controls the calcium mediated interaction between actin and myosin. Raised cardiac troponin concentrations are now accepted as the standard biochemical marker for the diagnosis of myocardial infarction.
Identifier: HP:0410174
Synonyms: Increased troponin T level in blood
Parent terms: is a Abnormal cardiac biomarker test

Genes with this phenotype in their diseases (5):
- HMGCR (3-hydroxy-3-methylglutaryl-CoA reductase): muscular dystrophy, limb-girdle, autosomal recessive 28 (OMIM:620375, 4/4)
- NPPA (natriuretic peptide A): Isolated atrial standstill (ORPHA:1344, frequent)
- PSMB9 (proteasome 20S subunit beta 9): proteasome-associated autoinflammatory syndrome 6 (OMIM:620796, 1/1)
- SCN5A (sodium voltage-gated channel alpha subunit 5): Isolated atrial standstill (ORPHA:1344, frequent)
- TTR (transthyretin): ATTRV122I amyloidosis (ORPHA:85451, very frequent)
